protein localization to membrane
Bos taurus, Gene Ontology annotations

A process in which a protein is transported to, or maintained in, a specific location in a membrane.

Identifier: GO:0072657
Synonyms: protein localisation in membrane; protein localization in membrane
Parent terms: is a intracellular protein localization; is a localization within membrane
Child terms with annotated genes: protein localization to nuclear inner membrane (2); receptor clustering (19); protein import into peroxisome membrane (6); maintenance of protein location in membrane (2); protein localization to plasma membrane (110); postsynaptic density protein 95 clustering (2); neurotransmitter receptor transport to plasma membrane (10); protein localization to membrane raft (2); protein localization to Golgi membrane (4); protein localization to basolateral plasma membrane (1); protein localization to ciliary membrane (8); protein localization to postsynaptic membrane (22); protein localization to cleavage furrow (1); alpha helical protein insertion into mitochondrial outer membrane (1)
Aspect: biological process
Evidence codes: IBA biological aspect of ancestor; IEA electronic annotation; ISS sequence or structural similarity

Genes annotated directly (5):
- LAMTOR1 (late endosomal/lysosomal adaptor, MAPK and MTOR activator 1): involved in, ISS
- RRAGA (Ras related GTP binding A): involved in, ISS
- CAPN3 (calpain 3): involved in, ISS
- PACSIN1 (protein kinase C and casein kinase substrate in neurons 1): involved in, IEA; ISS
- NMT1 (N-myristoyltransferase 1): involved in, IBA; IEA

Genes annotated directly: involved in, IBA (6):
- NMT2 (N-myristoyltransferase 2)
- TM9SF1 (transmembrane 9 superfamily member 1)
- TM9SF2 (transmembrane 9 superfamily member 2)
- TM9SF3 (transmembrane 9 superfamily member 3)
- TM9SF4 (transmembrane 9 superfamily member 4)
- TM9SF5 (transmembrane 9 superfamily member 5)

Genes annotated directly: involved in, IEA (11):
WDR19, CPE, GPHN, BLOC1S6, ANO1, GGA1, HPS6, RAB38, SH3PXD2B, ITGB1BP1, ABHD17A

Further genes annotated to more specific terms (156):
STX3 CNIH3 FLOT2 ITGAL RAMP3 TTC7A TMEM147 INPP5K ABCA12 ANK3 LHFPL4 ANK2 ITGA4 ANK1 RAB6B PREPL HYCC2 NETO1 PTCH1 ZDHHC4 RABEP1 S100A10 PEX19 ERBIN SORT1
PIGR ARL5B ATP1B3 FCHO2 ARL3 RAB13 MESD LRP4 PRAM1 TRIP11 MTCH2 PRKCI PDZK1 PEX3 PEX16 TMED2 PIP5K1A ARL5A PICK1 FNTA WNK3 PEX5 KCNIP3 NHERF2 G3X756
CCDC88A F11R NSF DLG4 PACS2 ARF6 RAB7A ZDHHC2 RAB26 F1MVC6 NLGN2 KCNB2 RAB8B ARL13A RELN VAMP5 RAB31 RILPL1 GOLPH3L PTN DPP6 CACNG7 NSG1 ZDHHC5 AGRN
MYO1F ACTN2 JUP AP4M1 GGA3 BSG ROCK2 EMP2 PACS1 PALM HYCC1 ZDHHC7 AMN CD81 ZFYVE27 LRRC7 SPTBN1 ZDHHC22 TESC WDR72 GAK TMEM150A NHERF1 PIGW EXOC5
ITGB7 EHD1 VWC2 NUP155 RAB6A EHD4 HSP90B1 DLG2 GOLGA7 FLOT1 SYS1 C1QL2 KAT2A FYB2 IFT20 CRB3 ERBB2 GGA2 TNFRSF1A DUOXA1 PHAF1 RILPL2 NETO2 GPR158 MRAP
TSPAN14 LRP6 BLZF1 SCRIB CACNG3 SACM1L NKD2 C1QL3 RAP1A ARFRP1 PRPH2 SCN3B RAMP2 TMEM88 VAMP7 RAB34 PEX26 MUSK RAPSN GRIP2 VPS35 TSPAN33 MRAP2 SORL1 CD53
RAB11A KRT18 DYNLT1 BBIP1 RAB8A CDH1
